Organism: Danio rerio
Source: Alliance of Genome Resources disease annotations
Evidence codes: IEA electronic annotation

Associated genes (2):
- kcnc3a (potassium voltage-gated channel subfamily C member 3a): implicated via orthology, IEA based on KCNC3 (Hsa)
- kcnc3b (potassium voltage-gated channel subfamily C member 3b): implicated via orthology, IEA based on KCNC3 (Hsa)

Disease: spinocerebellar ataxia 13
An autosomal dominant cerebellar ataxia that is characterized by developmental delay, ataxia, myoclinic jerks, dysarthria, dysphagia and seizure, and has material basis in mutation in the KCNC3 gene.
Identifier: DOID:0050963
Synonyms: autosomal dominant cerebellar ataxia with mental retardation; KCNC3-related condition; SCA13; spinocerebellar ataxia type 13
Parent terms: is a autosomal dominant cerebellar ataxia
